GO term: rRNA binding
Species: Pseudomonas aeruginosa PAO1
Database: Gene Ontology annotations
Description: Binding to a ribosomal RNA.
Identifier: GO:0019843
Parent terms: is a RNA binding
Child terms with annotated genes: 5S rRNA binding (2); large ribosomal subunit rRNA binding (3); small ribosomal subunit rRNA binding (4)
Aspect: molecular function
Evidence codes: IBA biological aspect of ancestor; IEA electronic annotation

Genes annotated directly (6):
- trmA (tRNA (uracil-5-)-methyltransferase): enables, IBA
- era (GTPase Era): enables, IBA
- PA4952 (ribosome-associated GTPase): enables, IBA
- rpsD (30S ribosomal protein S4): enables, IEA; IBA
- rplP (50S ribosomal protein L16): enables, IEA; IBA
- rpsG (30S ribosomal protein S7): enables, IBA; IEA

Genes annotated directly: enables, IEA (36):
- infA (translation initiation factor IF-1)
- PA3600 (50S ribosomal protein L36)
- PA3806 (23S rRNA (adenine(2503)-C(2))-methyltransferase RlmN)
- PA4473 (hypothetical protein)
- PA4595 (ABC transporter ATP-binding protein)
- rplA (50S ribosomal protein L1)
- rplB (50S ribosomal protein L2)
- rplC (50S ribosomal protein L3)
- rplD (50S ribosomal protein L4)
- rplE (50S ribosomal protein L5)
- rplF (50S ribosomal protein L6)
- rplI (50S ribosomal protein L9)
- rplN (50S ribosomal protein L14)
- rplO (50S ribosomal protein L15)
- rplR (50S ribosomal protein L18)
- rplT (50S ribosomal protein L20)
- rplU (50S ribosomal protein L21)
- rplV (50S ribosomal protein L22)
- rplW (50S ribosomal protein L23)
- rplX (50S ribosomal protein L24)
- rpmB (50S ribosomal protein L28)
- rpmG (50S ribosomal protein L33)
- rpmJ1
- rpsC (30S ribosomal protein S3)
- rpsE (30S ribosomal protein S5)
- rpsF (30S ribosomal protein S6)
- rpsH (30S ribosomal protein S8)
- rpsK (30S ribosomal protein S11)
- rpsL (30S ribosomal protein S12)
- rpsM (30S ribosomal protein S13)
- rpsN (30S ribosomal protein S14)
- rpsO (30S ribosomal protein S15)
- rpsQ (30S ribosomal protein S17)
- rpsR (30S ribosomal protein S18)
- rpsS (30S ribosomal protein S19)
- rpsT (30S ribosomal protein S20)

Further genes annotated to more specific terms (3):
PA4671, rplJ, rplK
